PMC4739752 F1
Homo sapiens, Enrichr library PFOCR Pathways 2023

Study: PMC4739752
Set type: genes read from a pathway figure of a published paper
Resource: https://pfocr.wikipathways.org/

Genes (17):
- RAD52 (RAD52 DNA repair protein)
- ATR (ATR checkpoint kinase)
- RNF168 (ring finger protein 168)
- POLI (DNA polymerase iota)
- LIG3 (DNA ligase 3)
- MAD2L2 (mitotic arrest deficient 2 like 2)
- MDC1 (mediator of DNA damage checkpoint 1)
- POT1A
- RAD51 (RAD51 recombinase)
- ATM (ATM serine/threonine kinase)
- LIG4 (DNA ligase 4)
- POT1 (protection of telomeres 1)
- MRE11 (MRE11 double strand break repair nuclease)
- TAF2 (TATA-box binding protein associated factor 2)
- XRCC3 (X-ray repair cross complementing 3)
- PARP1 (poly(ADP-ribose) polymerase 1)
- RIF1 (replication timing regulatory factor 1)
